# regulation of Notch signaling pathway

Organism: Homo sapiens
Source: miEAA, miRPathDB GO Biological process mature

microRNAs (16):
hsa-miR-101-3p hsa-miR-125a-5p hsa-miR-126-3p hsa-miR-133b hsa-miR-144-3p hsa-miR-22-3p hsa-miR-223-3p hsa-miR-326 hsa-miR-410-3p hsa-miR-4757-3p hsa-miR-574-3p hsa-miR-637 hsa-miR-6795-5p hsa-miR-6885-5p hsa-miR-6887-5p hsa-miR-7109-5p
